viral encephalitis
Drosophila melanogaster, Alliance of Genome Resources disease annotations

An encephalitis that involves inflammation of the brain caused by viral infection.

Identifier: DOID:646
Synonyms: epidemic encephalitides; epidemic encephalitis; viral infectious encephalomyelitis
Parent terms: is a Central Nervous System Viral Diseases; is a Infectious Encephalitis
Child terms with annotated genes: subacute sclerosing panencephalitis (6); Herpes Simplex Encephalitis (1); Arbovirus Encephalitis (1)
Evidence codes: IEA electronic annotation

Associated genes (2):
- E2f1 (E2F transcription factor 1): marker via orthology, IEA based on E2F1 (Hsa)
- Atg6 (Autophagy-related 6): marker via orthology, IEA based on BECN1 (Hsa)

Further genes annotated to more specific terms (8):
Gnf1 Acer Ance-3 Ance-2 Ance-4 Traf-like Ance Ance-5
